Organism: Homo sapiens
Source: DSigDB
Evidence: kinase inhibitor profiling, LINCS panel

Targets (36):
- PRKCQ (protein kinase C theta): 3.6% of control activity at 10uM
- STK33 (serine/threonine kinase 33): 15.0% of control activity at 10uM
- GRK7 (G protein-coupled receptor kinase 7): 8.7% of control activity at 10uM
- IRAK4 (interleukin 1 receptor associated kinase 4): 2.5% of control activity at 10uM
- VRK2 (VRK serine/threonine kinase 2): 11.0% of control activity at 10uM
- CLK2 (CDC like kinase 2): 0.5% of control activity at 10uM
- ROCK2 (Rho associated coiled-coil containing protein kinase 2): 10.0% of control activity at 10uM
- IRAK1 (interleukin 1 receptor associated kinase 1): 1.8% of control activity at 10uM
- PDGFRB (platelet derived growth factor receptor beta): 8.4% of control activity at 10uM
- RPS6KA3 (ribosomal protein S6 kinase A3): 3.6% of control activity at 10uM
- CLK1 (CDC like kinase 1): 1.0% of control activity at 10uM
- CSNK1A1 (casein kinase 1 alpha 1): 0.7% of control activity at 10uM
- RPS6KA1 (ribosomal protein S6 kinase A1): 9.4% of control activity at 10uM
- CSNK1G3 (casein kinase 1 gamma 3): 8.2% of control activity at 10uM
- FLT3 (fms related receptor tyrosine kinase 3): 0.9% of control activity at 10uM; 1.0% of control activity at 10uM; 8.4% of control activity at 10uM; 0.0% of control activity at 10uM
- CSNK1D (casein kinase 1 delta): 0.8% of control activity at 10uM
- FGR (FGR proto-oncogene, Src family tyrosine kinase): 14.0% of control activity at 10uM
- CDK7 (cyclin dependent kinase 7): 15.0% of control activity at 10uM
- CSNK1A1L (casein kinase 1 alpha 1 like): 1.5% of control activity at 10uM
- CSNK1E (casein kinase 1 epsilon): 0.1% of control activity at 10uM
- RPS6KA6 (ribosomal protein S6 kinase A6): 8.2% of control activity at 10uM
- MAP3K3 (mitogen-activated protein kinase kinase kinase 3): 2.7% of control activity at 10uM
- ULK1 (unc-51 like autophagy activating kinase 1): 0.7% of control activity at 10uM
- MAP3K19 (mitogen-activated protein kinase kinase kinase 19): 15.0% of control activity at 10uM
- KIT (KIT proto-oncogene, receptor tyrosine kinase): 10.0% of control activity at 10uM
- MAP3K2 (mitogen-activated protein kinase kinase kinase 2): 0.2% of control activity at 10uM
- DMPK (DM1 protein kinase): 8.8% of control activity at 10uM
- JAK2 (Janus kinase 2): 9.1% of control activity at 10uM
- RPS6KA2 (ribosomal protein S6 kinase A2): 4.4% of control activity at 10uM
- NTRK2 (neurotrophic receptor tyrosine kinase 2): 5.3% of control activity at 10uM
- CLK3 (CDC like kinase 3): 9.0% of control activity at 10uM
- ULK2 (unc-51 like autophagy activating kinase 2): 2.0% of control activity at 10uM
- CSNK1G2 (casein kinase 1 gamma 2): 7.9% of control activity at 10uM
- NTRK1 (neurotrophic receptor tyrosine kinase 1): 15.0% of control activity at 10uM
- CLK4 (CDC like kinase 4): 5.1% of control activity at 10uM
- SRC (SRC proto-oncogene, non-receptor tyrosine kinase): 4.0% of control activity at 10uM

Compound: WZ3105
